CLNK (Homo sapiens): relations recorded in MSigDB transcription factor motif sets

CLNK has its expression controlled by SPI1; SREBF1; STAT6; TAL1; TCF3.